microRNA set: positive regulation of inflammatory response to antigenic stimulus
Species: Mus musculus
Database: miEAA, miRPathDB GO Biological process mature

microRNAs (6):
mmu-miR-148a-3p mmu-miR-148b-3p mmu-miR-152-3p mmu-miR-1960 mmu-miR-378a-3p mmu-miR-509-5p
